familial hepatic adenoma
Mus musculus, Alliance of Genome Resources disease annotations

A hepatocellular adenoma characterized by highly vascularized liver adenomas that has material basis in homozygous or compound heterozygous mutation in the HNF1A gene on chromosome 12q24.31.

Identifier: DOID:0111366
Synonyms: familial hepatic adenomas; familial liver cell adenomas
Parent terms: is a autosomal recessive disease; is a hepatocellular adenoma
Evidence codes: IEA electronic annotation

Associated genes (1):
- Hnf1a (HNF1 homeobox A): implicated via orthology, IEA based on HNF1A (Hsa)
